WAY-383810
Homo sapiens, Probes & Drugs

Targets (5):
- ALDH1A1 (aldehyde dehydrogenase 1 family member A1): biochemical pActivity 4.9
- LMNA (lamin A/C): biochemical pActivity 4.85
- MAPT (microtubule associated protein tau): biochemical pActivity 4.45
- ATAD2 (ATPase family AAA domain containing 2): cellular pActivity 5.2
- KMT2A (lysine methyltransferase 2A): biochemical pActivity 5.05
